epidermal growth factor catabolic process
Mus musculus, Gene Ontology annotations

The chemical reactions and pathways resulting in the breakdown of epidermal growth factor (EGF), following internalization of the receptor-bound ligand into the signal-receiving cell. Full breakdown of epidermal growth factor results in a ligand that is unable to bind and activate its receptor.

Identifier: GO:0007174
Synonyms: EGF breakdown; EGF catabolism; epidermal growth factor breakdown; epidermal growth factor catabolism
Parent terms: is a protein catabolic process; is a negative regulation of epidermal growth factor receptor signaling pathway
Aspect: biological process
Evidence codes: IEA electronic annotation; ISO sequence orthology

Genes annotated directly (2):
- Rab7 (RAB7, member RAS oncogene family): involved in, ISO
- Snx5 (sorting nexin 5): involved in, ISO; IEA
